# POU4F1 (POU class 4 homeobox 1)

Organism: Homo sapiens
Source: ChEA3, ARCHS4 co-expression library
Content: the 300 genes whose expression follows the factor's most closely across public RNA-seq samples

Co-expressed genes (300):
EBF3, BASP1, NCAM1, NHLH2, CDY10P, PEG10, EBF1, ELAVL3, AUTS2, TUBA1A, TMEFF1, GNG2, ONECUT3, TUBB2B, SBK1, CSNK1E, DPYSL3, MARCKSL1, SLC17A6, CNTN2, NR2F1, PHF21B, GAP43, ELAVL4, NSG2,
PBX3, ELAVL2, MAP6, CRMP1, DPYSL5, NKAIN1, STMN2, XKR7, RUFY3, KIAA0408, CCNI, GPC2, RGMB, SEPTIN3, NHLH1, TRIM67, RBFOX2, NREP, MSANTD3-TMEFF1, PGM2L1, INA, DPYSL4, ROBO3, DRAXIN, ZIC1,
SERTAD4, SMARCA4, NRN1, THSD7A, PLPPR3, EN2, NOVA1, HOXD13, TUBB3, SOX12, TCAF1, PRRC2B, FNDC5, POU3F4, EBF2, INSM1, KIF5C, ST8SIA2, RHBDL3, MYT1, ROBO1, PPP3CB, DCLK2, RCOR2, AFDN,
TLX3, ZMIZ1, DCLK1, SSBP3, GRIN2D, MAPT, KIF1B, MAP2, MDGA1, VANGL2, ABI2, GSK3B, POU3F2, NPAS3, CACNA2D1, LSM11, ADRA1D, TPSD1, GNB1, CELF3, TMSB10, CELSR3, GNG3, UNCX, NPIPB1P,
SCRT2, PTN, DCC, ZNF618, BRSK2, TTC3, KHDRBS1, FAM171A2, LRRC55, PBX1, DACH1, POU4F2, TAGLN3, IRX1, LHX3, STMN4, CDH12P1, CDH12P3, APC2, H3-3A, GRIA1, PKIA, MAP1B, POU4F3, PCDHGB6,
AMOT, SKOR1, LHX1, SCN3A, PTPRS, KIAA1549, MACROH2A2, ANKRD13B, KIF3C, ATCAY, KIF21B, FNBP1L, CELF5, POU3F3, ACTL6B, LMX1B, ZNF503, CADM4, NTM, CEP170, KCNH6, FIGN, NSG1, ONECUT2, DBN1,
SIX2, MAP4K4, TMEM178B, AGAP1, SOBP, MEX3A, GPRIN1, RUNX1T1, CACNA1I, REEP1, ZFHX4, ARL10, KLHL35, GTF2IP1, ZNF608, NEFM, MAB21L2, P2RX3, GDAP1L1, TNPO2, CDH12P4, TLCD3B, CTNND2, TUBB, CDH2,
DISP3, OR9K1P, VAV2, PXDNL, HNRNPA0, CDON, MYEF2, MTCL3, B4GALNT4, MATCAP1, CACNG7, PCGF2, UCHL1, TRIB2, NOVA2, CAMSAP1, CELF4, BCL7A, CHD4, GDI1, TFAP2B, MVB12B, CNTFR, NLGN2, ADGRL3,
STMN3, CDK5R1, XG, MAGED4B, FBXL19, STMN1, HTATSF1, SOX4, IRS4, FZD3, SRRM3, APP, RUNDC3B, ARK2C, FAM219A, MLLT11, HS3ST5, VN1R51P, NMNAT2, SCRT1, YLPM1, GRM2, CRACD, SLC35E2B, CCDC112,
KIDINS220, ARHGAP21, FAXC, COL1A2, MEGF8, IGSF3, PCBP4, MAZ, IGLON5, ROBO2, RIMS3, SMPD3, CCER2, USP22, SRRM4, RPRM, IGFBPL1, KIF21A, GPR153, CSRNP3, DUSP8, TNIK, LSM14B, HDAC2, NR2F2,
PTMS, TMEM200C, PALM, HNRNPH3, CBX8, DIRAS1, DCAF7, ZNF664, CYP4F22, ASIC1, ASXL3, CBX1, CCDC184, LINGO1, SDK1, STOX2, ADGRL1, RAC3, NCALD, NT5DC2, ILF3, RNF40, MAPK8, BCOR, VASH2,
ARHGAP33, EPHA5, BCORL1, SFPQ, ZC2HC1A, TMEFF2, GREB1L, YPEL1, YWHAE, DYNC1I2, NSD2, YWHAG, MEX3B, QKI, YBX1, NETO2, CARHSP1, AGPAT4, LLGL1, MN1, ANK2, ACVR2B, SREBF2, NES, ACTG1
